# Insulin IGF pathway-protein kinase B signaling cascade

Organism: Homo sapiens
Source: PANTHER Pathway, Enrichment Map gene sets

Genes (22):
- IRS4 (insulin receptor substrate 4)
- PTEN (phosphatase and tensin homolog)
- IRS1 (insulin receptor substrate 1)
- MDM2 (MDM2 proto-oncogene)
- TSC2 (TSC complex subunit 2)
- TPTE (transmembrane phosphatase with tensin homology)
- IRS2 (insulin receptor substrate 2)
- INS (insulin)
- FOXO1 (forkhead box O1)
- GSK3B (glycogen synthase kinase 3 beta)
- GSK3A (glycogen synthase kinase 3 alpha)
- IGF1R (insulin like growth factor 1 receptor)
- PIK3CA (phosphatidylinositol-4,5-bisphosphate 3-kinase catalytic subunit alpha)
- IGF2 (insulin like growth factor 2)
- INSRR (insulin receptor related receptor)
- FOXO3 (forkhead box O3)
- IGF2R (insulin like growth factor 2 receptor)
- MDM4 (MDM4 regulator of p53)
- INSR (insulin receptor)
- PDPK1 (3-phosphoinositide dependent protein kinase 1)
- IGF1 (insulin like growth factor 1)
- TSC1 (TSC complex subunit 1)

Identifier: P00033
